regulation of filopodium assembly
Xenopus tropicalis, Gene Ontology annotations

Any process that modulates the frequency, rate or extent of the assembly of a filopodium, a thin, stiff protrusion extended by the leading edge of a motile cell such as a crawling fibroblast or amoeba, or an axonal growth cone.

Identifier: GO:0051489
Synonyms: regulation of filopodia biosynthesis; regulation of filopodia formation; regulation of filopodium formation
Parent terms: is a regulation of plasma membrane bounded cell projection assembly
Regulates: regulates filopodium assembly
Child terms with annotated genes: positive regulation of filopodium assembly (7)
Aspect: biological process
Evidence codes: IBA biological aspect of ancestor; ISS sequence or structural similarity

Genes annotated directly (3):
- abitram (actin binding transcription modulator): acts upstream of or within, ISS | involved in, IBA
- fmr1 (fragile X messenger ribonucleoprotein 1): acts upstream of or within, ISS
- myo10 (myosin 10): involved in, IBA

Further genes annotated to more specific terms (6):
dock11, mien1, myo3a, myo3b, nrp1, palm
